Organism: Canis lupus familiaris
Source: Gene Ontology annotations
Aspect: biological process
Evidence codes: IBA biological aspect of ancestor; IEA electronic annotation

Genes annotated directly (4):
- BSND (barttin CLCNK type accessory subunit beta): involved in, IEA; IBA
- CLCN1: involved in, IEA; IBA
- CLCN2: involved in, IEA; IBA
- CLIC3: involved in, IBA; IEA

Genes annotated directly: involved in, IEA (35):
- GLRA2 (glycine receptor alpha 2)
- A0A8I3PBG7
- GABRA2 (gamma-aminobutyric acid type A receptor subunit alpha2)
- GABRG2 (gamma-aminobutyric acid type A receptor subunit gamma2)
- GABRA6 (gamma-aminobutyric acid type A receptor subunit alpha6)
- CLCNK
- GABRG3 (gamma-aminobutyric acid type A receptor subunit gamma3)
- GABRE (gamma-aminobutyric acid type A receptor subunit epsilon)
- GABRA1 (gamma-aminobutyric acid type A receptor subunit alpha1)
- P2RX5 (purinergic receptor P2X 5)
- GLRB (glycine receptor beta)
- A0A8I3S9X7
- CLNS1A
- GABRA3 (gamma-aminobutyric acid type A receptor subunit alpha3)
- CELSR3 (cadherin EGF LAG seven-pass G-type receptor 3)
- SLC5A8 (solute carrier family 5 member 8)
- CLCA4
- CFTR (CF transmembrane conductance regulator)
- CLCN5
- SLC26A7 (solute carrier family 26 member 7)
- CLCA2
- CLCN7
- SLC6A14 (solute carrier family 6 member 14)
- GABRA5 (gamma-aminobutyric acid type A receptor subunit alpha5)
- A0A8I3PIM9
- CLCA1
- CLCN4
- GABRA4 (gamma-aminobutyric acid type A receptor subunit alpha4)
- GLRA3 (glycine receptor alpha 3)
- GLRA1 (glycine receptor alpha 1)
- GABRG1 (gamma-aminobutyric acid type A receptor subunit gamma1)
- SLC26A9 (solute carrier family 26 member 9)
- SLC26A8 (solute carrier family 26 member 8)
- CLCN3
- CLCN6

Genes annotated directly: involved in, IBA (10):
- SLC12A5 (solute carrier family 12 member 5)
- LOC119870527
- CLIC2
- CLIC4
- SLC12A3 (solute carrier family 12 member 3)
- SLC12A2 (solute carrier family 12 member 2)
- A0A8I3MPJ5
- SLC12A7 (solute carrier family 12 member 7)
- SLC12A1 (solute carrier family 12 member 1)
- A0A8I3NY67

Further genes annotated to more specific terms (50):
A0A8I3Q383, ANO1, ANO2, ANO3, ANO4, ANO5, ANO6, ANO7, ANO8, ANO9, BEST1, BEST2, BEST3, BEST4, CLCC1, CLIC6, GABRB1, GABRB2, GABRB3, GABRD, GABRP, GABRQ, GLRA4, LRRC8A, OSTM1,
SLC12A4, SLC12A6, SLC12A8, SLC12A9, SLC1A1, SLC1A4, SLC25A14, SLC25A27, SLC26A1, SLC26A10, SLC26A11, SLC26A2, SLC26A4, SLC26A5, SLC4A2, SLC4A3, SLC4A8, SLC4A9, SLC6A1, SLC6A2, TMC4, TTYH1, TTYH2, TTYH3, UCP2

GO term: chloride transport
The directed movement of chloride into, out of or within a cell, or between cells, by means of some agent such as a transporter or pore.
Identifier: GO:0006821
Parent terms: is a monoatomic anion transport; is a inorganic anion transport
Child terms with annotated genes: transepithelial chloride transport (3); chloride transmembrane transport (92)
